Organism: Gallus gallus
Source: Gene Ontology annotations
Aspect: cellular component
Evidence codes: IBA biological aspect of ancestor; IDA direct assay; IEA electronic annotation; ISS sequence or structural similarity

Genes annotated directly (4):
- SIGMAR1 (sigma non-opioid intracellular receptor 1): located in, ISS; IEA
- A0A8V0XSA0: is active in, IBA
- SYNE3 (spectrin repeat containing nuclear envelope family member): is active in, IBA | located in, IEA
- WNT3A (Wnt family member 3A): located in, IDA PMID:15110715

Genes annotated directly: located in, IEA (11):
- LTC4S (leukotriene C4 synthase)
- SYNE2 (spectrin repeat containing nuclear envelope protein 2)
- ITPRIP (inositol 1,4,5-trisphosphate receptor interacting protein)
- NAV3 (neuron navigator 3)
- A0A8V0XFG4
- PSEN1 (presenilin 1)
- CPTP (ceramide-1-phosphate transfer protein)
- GHRHR (growth hormone releasing hormone receptor)
- SLC22A3 (solute carrier family 22 member 3)
- TMEM53 (transmembrane protein 53)
- DHCR7 (7-dehydrocholesterol reductase)

GO term: nuclear outer membrane
The outer, i.e. cytoplasm-facing, lipid bilayer of the nuclear envelope; continuous with the endoplasmic reticulum of the cell and sometimes studded with ribosomes.
Identifier: GO:0005640
Synonyms: nucleus outer envelope; perinuclear membrane
Parent terms: is a nuclear membrane; is a organelle outer membrane; part of nuclear outer membrane-endoplasmic reticulum membrane network
